Relations of Homo sapiens SNORD58C in curated interaction databases, through Pathway Commons

SNORD58C interacts with RIGI (BioGRID) [PMID 32513696].